Organism: Candidozyma auris
Source: Gene Ontology annotations
Aspect: molecular function
Evidence codes: IEA electronic annotation

Genes annotated directly (2):
- CJI97_001846: enables, IEA
- CJI97_003721: enables, IEA

GO term: N-acetyl-gamma-glutamyl-phosphate reductase (NADP+) activity
Catalysis of the reaction: N-acetyl-L-glutamate 5-semialdehyde + NADP+ + phosphate = N-acetyl-5-glutamyl phosphate + NADPH + H+.
Identifier: GO:0003942
Parent terms: is a oxidoreductase activity, acting on the aldehyde or oxo group of donors, NAD or NADP as acceptor
